Compound: WAY-248134
Species: Homo sapiens
Database: Probes & Drugs

Targets (7):
- BTK (Bruton tyrosine kinase): biochemical pActivity 5.39
- PRKACA (protein kinase cAMP-activated catalytic subunit alpha): biochemical pActivity 4.57
- PRKACB (protein kinase cAMP-activated catalytic subunit beta): biochemical pActivity 4.57
- CHUK (component of inhibitor of nuclear factor kappa B kinase complex): biochemical pActivity 5.55
- IKBKB (inhibitor of nuclear factor kappa B kinase subunit beta): biochemical pActivity 5.62
- PRKACG (protein kinase cAMP-activated catalytic subunit gamma): biochemical pActivity 4.57
- LIMK1 (LIM domain kinase 1): biochemical pActivity 5.05
